GO term: Dbf4-dependent protein kinase complex
Species: Homo sapiens
Database: Gene Ontology annotations
Description: A heterodimeric protein complex required for the activation of DNA replication origins; comprises a catalytic subunit and a regulatory subunit (in Saccharomyces, Cdc7p and Dbf4p, respectively); complexes identified in other species generally contain proteins related to the Saccharomyces proteins.
Identifier: GO:0031431
Synonyms: DDK
Parent terms: is a nuclear protein-containing complex; is a serine/threonine protein kinase complex
Aspect: cellular component
Evidence codes: IBA biological aspect of ancestor; IEA electronic annotation; IPI physical interaction

Genes annotated directly (3):
- CDC7 (cell division cycle 7): part of, IPI PMID:16899510; IEA
- DBF4 (DBF4-CDC7 kinase regulatory subunit): part of, IPI PMID:16899510; IBA
- DBF4B (DBF4B-CDC7 kinase regulatory subunit): part of, IBA
